2-methylcitrate dehydratase activity
Saccharomyces cerevisiae S288C, Gene Ontology annotations

Catalysis of the reaction: (2S,3S)-2-methylcitrate = cis-2-methylaconitate + H2O.

Identifier: GO:0047547
Parent terms: is a hydro-lyase activity
Aspect: molecular function
Evidence codes: IEA electronic annotation; ISS sequence or structural similarity

Genes annotated directly (1):
- PDH1 (putative 2-methylcitrate dehydratase): enables, IEA; ISS
